Organism: Mus musculus
Source: MSigDB 2026.2.Mm, GO biological process

Members (8):
Clec7a Syk Scimp Btk Tlr2 Slc22a19 Klrh1 Myd88

Gene set: GOBP_RESPONSE_TO_MOLECULE_OF_FUNGAL_ORIGIN
response to molecule of fungal origin
Exact source: GO:0002238
